GO term: cardiac muscle cell action potential involved in contraction
Species: Homo sapiens
Database: Gene Ontology annotations
Description: An action potential that occurs in a cardiac muscle cell and is involved in its contraction.
Identifier: GO:0086002
Parent terms: is a cardiac muscle cell action potential; part of cardiac muscle cell contraction
Child terms with annotated genes: ventricular cardiac muscle cell action potential (22); atrial cardiac muscle cell action potential (13)
Aspect: biological process
Evidence codes: IBA biological aspect of ancestor; IMP mutant phenotype; ISS sequence or structural similarity; NAS non-traceable author statement; TAS traceable author statement

Genes annotated directly (16):
- ATP1A1 (ATPase Na+/K+ transporting subunit alpha 1): involved in, TAS PMID:23224879
- CACNA1C (calcium voltage-gated channel subunit alpha1 C): involved in, IMP PMID:15454078
- CACNA1D (calcium voltage-gated channel subunit alpha1 D): involved in, IMP PMID:21131953
- CACNA1G (calcium voltage-gated channel subunit alpha1 G): involved in, ISS
- CACNA2D1 (calcium voltage-gated channel auxiliary subunit alpha2delta 1): involved in, IMP PMID:25527503
- FGF12 (fibroblast growth factor 12): involved in, NAS PMID:12401812
- KCNE1 (potassium voltage-gated channel subfamily E regulatory subunit 1): involved in, IMP PMID:10400998
- KCNE2 (potassium voltage-gated channel subfamily E regulatory subunit 2): involved in, IMP PMID:10219239
- KCNJ2 (potassium inwardly rectifying channel subfamily J member 2): involved in, IMP PMID:11371347
- PKP2 (plakophilin 2): involved in, IMP PMID:22889254
- SCN1A (sodium voltage-gated channel alpha subunit 1): involved in, IMP PMID:27207958; IBA
- SCN1B (sodium voltage-gated channel beta subunit 1): involved in, IMP PMID:19808477; IBA
- SCN2B (sodium voltage-gated channel beta subunit 2): involved in, IMP PMID:19808477; IBA
- SCN3B (sodium voltage-gated channel beta subunit 3): involved in, IMP PMID:21051419
- SCN4B (sodium voltage-gated channel beta subunit 4): involved in, IMP PMID:17592081; IBA
- SCN5A (sodium voltage-gated channel alpha subunit 5): involved in, IMP PMID:21895525; IBA

Genes annotated directly: involved in, IBA (8):
- SCN10A (sodium voltage-gated channel alpha subunit 10)
- SCN11A (sodium voltage-gated channel alpha subunit 11)
- SCN2A (sodium voltage-gated channel alpha subunit 2)
- SCN3A (sodium voltage-gated channel alpha subunit 3)
- SCN4A (sodium voltage-gated channel alpha subunit 4)
- SCN7A (sodium voltage-gated channel alpha subunit 7)
- SCN8A (sodium voltage-gated channel alpha subunit 8)
- SCN9A (sodium voltage-gated channel alpha subunit 9)

Further genes annotated to more specific terms (21):
KCNE5, GJA1, RYR2, KCNE3, GJC1, KCNJ3, KCNJ5, CACNB2, KCNN2, SNTA1, CAV3, KCNH2, KCND3, KCNQ1, DLG1, GPD1L, KCNA5, NEDD4L, KCNE4, ANK2, KCNJ8
